# lipid transport

Organism: Rattus norvegicus
Source: Gene Ontology annotations
Aspect: biological process
Evidence codes: IBA biological aspect of ancestor; IDA direct assay; IEA electronic annotation; IMP mutant phenotype; ISO sequence orthology; ISS sequence or structural similarity; NAS non-traceable author statement; TAS traceable author statement

The directed movement of lipids into, out of or within a cell, or between cells, by means of some agent such as a transporter or pore. Lipids are compounds soluble in an organic solvent but not, or sparingly, in an aqueous solvent.

Genes annotated directly (21):
- Abca12 (ATP binding cassette subfamily A member 12): involved in, IBA; IEA; ISO
- Apoa2 (apolipoprotein A2): acts upstream of or within, ISO | involved in, IEA
- Apoa4 (apolipoprotein A4): involved in, TAS PMID:3020028; IEA; ISO
- Apoa5 (apolipoprotein A5): involved in, IMP PMID:11588264; IEA; ISO
- Apoc3 (apolipoprotein C3): involved in, TAS PMID:3020028; IEA; ISO
- Apoe (apolipoprotein E): involved in, IDA PMID:12482838; IDA PMID:2492020; IEA
- Bltp1 (bridge-like lipid transfer protein family member 1): acts upstream of or within, ISO
- Crabp2 (cellular retinoic acid binding protein 2): involved in, NAS PMID:7750498
- Dgat1 (diacylglycerol O-acyltransferase 1): acts upstream of positive effect, ISO
- Fabp1 (fatty acid binding protein 1): involved in, ISO
- Gm2a (ganglioside GM2 activator): involved in, IDA PMID:8948454; IBA
- Gpihbp1 (glycosylphosphatidylinositol anchored high density lipoprotein binding protein 1): acts upstream of or within, ISO
- Lrp10 (LDL receptor related protein 10): acts upstream of or within, ISO
- Mfsd2b (MFSD2 lysolipid transporter B, sphingolipid): involved in, IBA; IEA; ISO
- Mttp (microsomal triglyceride transfer protein): involved in, IDA PMID:15383310; IEA
- Osbp (oxysterol binding protein): involved in, ISO
- Plekha8 (pleckstrin homology domain containing A8): involved in, ISS; IEA; ISO
- Rab11fip3 (RAB11 family interacting protein 3): involved in, ISO
- Scarb1 (scavenger receptor class B, member 1): involved in, IMP PMID:12032160; IEA
- Soat2 (sterol O-acyltransferase 2): acts upstream of positive effect, ISO
- Spns2 (SPNS lysolipid transporter 2, sphingosine-1-phosphate): involved in, IBA; IEA; ISO

Genes annotated directly: involved in, IEA (30):
- Abca4 (ATP binding cassette subfamily A member 4)
- Abcc1 (ATP binding cassette subfamily C member 1)
- Abcc2 (ATP binding cassette subfamily C member 2)
- Abcc3 (ATP binding cassette subfamily C member 3)
- Apoa1 (apolipoprotein A1)
- Apob (apolipoprotein B)
- Apobr (apolipoprotein B receptor)
- Apoc2 (apolipoprotein C2)
- Apod (apolipoprotein D)
- Apol11a (apolipoprotein L11a)
- Apol2 (apolipoprotein L2)
- Apol3l1 (apolipoprotein L3 like 1)
- Apol7a (apolipoprotein L7A)
- Apol7bl1 (apolipoprotein L7b like 1)
- Apol9a (apolipoprotein L9a)
- Apol9a-Apol7a (Apol9a-Apol7a readthrough)
- Apold1 (apolipoprotein L domain containing 1)
- Cd36 (CD36 molecule)
- Cd36l1 (CD36 molecule like 1)
- Cd36l2 (CD36 molecule like 2)
- Esyt1 (extended synaptotagmin 1)
- Esyt2 (extended synaptotagmin 2)
- Esyt3 (extended synaptotagmin 3)
- LOC120093819 (apolipoprotein L3-like)
- LOC134480646 (multidrug resistance-associated protein 1-like)
- LOC134486712 (platelet glycoprotein 4-like)
- Slco2a1 (solute carrier organic anion transporter family, member 2a1)
- Spns1 (SPNS lysolipid transporter 1, lysophospholipid)
- Stard3 (StAR-related lipid transfer domain containing 3)
- Stard3nl (STARD3 N-terminal like)

Genes annotated directly: involved in, IEA; ISO (4):
- Spart (spartin)
- Abcd3 (ATP binding cassette subfamily D member 3)
- Nme4 (NME/NM23 nucleoside diphosphate kinase 4)
- Pltp (phospholipid transfer protein)

Genes annotated directly: involved in, IBA (10):
Abca14, Abca15, Abca16, Abca17, Abca2, Abca3, Abca5, Abca6, Abca8a, Abca9

Further genes annotated to more specific terms (290):
Abca1, Abca13, Abca7, Abca8, Abcb11, Abcb1a, Abcb1b, Abcb4, Abcc4, Abcd1, Abcd2, Abcg1, Abcg4, Abcg5, Abcg8, Ace, Acsl1, Acsl3, Acsl4, Acsl6, Agt, Ano3, Ano4, Ano5, Ano6,
Ano7, Ano9, Anxa1, Apoc1, Apof, Apoh, Apom, Aqp8, Aqp9, Arf1, Arl8b, Arv1, Atg2a, Atg2b, Atg9a, Atg9b, Atp10a, Atp10b, Atp10d, Atp11a, Atp11b, Atp11c, Atp8a1, Atp8a2, Atp8b1,
Atp8b2, Atp8b3, Atp8b4, Atp8b5, Atp9a, Atp9b, Bdkrb2, Bltp3b, C2cd2l, Card6, Cav1, Cdc50a, Cdc50b, Ceacam1, Cert1, Ces1d, Cftr, Cidea, Cideb, Cidec, Cln3, Clptm1l, Comt, Cpt1b, Cpt2,
Cptp, Crabp1, Crot, Dctn1, Drd2, Drd3, Drd4, ENSRNOG00000064148, Etnppl, Fabp12, Fabp2, Fabp3, Fabp4, Fabp5, Fabp6, Fabp7, Fabp9, Fzd4, Gltp, Gltpd2, Got2, Gramd1a, Gramd1b, Gramd1c, Hnf1a,
Inhba, Kcnj8, Kcnn4, Kcnq1, Kiss1r, Lbp, Lcat, Ldlr, Ldlrap1, Lep, Lhcgr, Lipa, Lipc, Lipg, Lrp6, Lyn, Lypla1, Mfsd2a, Mip, Msr1, Nmb, Nmur2, Nos2, Npc1, Npc1l1,
Npc2, Nr1h4, Oc90, Osbpl10, Osbpl11, Osbpl1a, Osbpl2, Osbpl3, Osbpl5, Osbpl6, Osbpl7, Osbpl8, Osbpl9, P2rx7, Pctp, Pdzd8, Pdzk1, Pheta1, Pheta2, Pip4k2a, Pitpna, Pitpnb, Pitpnc1, Pitpnm1, Pitpnm2,
Pitpnm3, Pla2g10, Pla2g12a, Pla2g12b, Pla2g2a, Pla2g2c, Pla2g2d, Pla2g2e, Pla2g2f, Pla2g3, Pla2g4a, Pla2g4f, Pla2g5, Plin2, Plppr4, Plscr1, Plscr1l1, Plscr2, Plscr3, Plscr4, Plscr5, Pmp2, Pnpla8, Podn, Pomc,
Ppard, Pparg, Prelid3a, Prelid3b, Proca1, Psap, Ptch1, Ptgs2, Rab11a, Rab7a, Rbp1, Rbp2, Rbp4, Rbp7, Relch, Rft1, Rilp, Rps6kb1, Sar1b, Scarb2, Scp2, Selenom, Serac1, Serinc2, Serinc3,
Serinc5, Sgpp1, Slc10a1, Slc10a2, Slc10a3, Slc10a4, Slc10a5, Slc10a6, Slc10a7, Slc22a1, Slc22a19, Slc22a2, Slc22a22, Slc22a30, Slc22a6, Slc22a7, Slc22a8, Slc25a17, Slc25a20, Slc27a1, Slc27a2, Slc27a3, Slc27a4, Slc27a5, Slc27a6,
Slc2a1, Slc43a3, Slc4a1, Slc51a, Slc51b, Slc5a8, Slc66a2, Slco1a1, Slco1a4, Slco1a5, Slco1a6, Slco1a8, Slco1b2, Slco1c1, Slco2b1, Slco3a1, Slco4a1, Snord60, Soat1, Spg11, Star, Stard4, Stard5, Stard7, Stra6,
Stra6l, Stx12, Stxbp1, Surf4, Syt1, Syt7, Tmem30c, Tmem41b, Tmem63b, Tnfaip8l3, Tpcn2, Triap1, Trpc5, Tsku, Tspo, Tspo2, Ttpa, Ucp2, Ucp3, Vamp7, Vapa, Vapb, Vat1, Vdac2, Vmp1,
Vps13a, Vps13c, Vps13d, Vps4a, Vps4b, Vps51, Vps52, Vps53, Vps54, Wnk4, Xkr4, Xkr6, Xkr7, Xkr8, Xkr9

Identifier: GO:0006869
Parent terms: is a transport; part of lipid localization
Child terms with annotated genes: lipid transport involved in lipid storage (2); bile acid and bile salt transport (29); fatty acid transport (95); phospholipid transport (115); sterol transport (85); lipopolysaccharide transport (2); intracellular lipid transport (46); acylglycerol transport (6); lipid translocation (72); ceramide transport (17); glycolipid transport (7); isoprenoid transport (4); intermembrane lipid transfer (48); lipid export from cell (15); lipid import into cell (18); lipid hydroperoxide transport (2); lipid transport across blood-brain barrier (7)
